imaginal tracheoblast
Drosophila melanogaster, FlyBase phenotype annotations (phenotypic class, or the anatomical structure affected)

Precursor cell of the adult tracheal branches, found in the embryo or larva. Imaginal tracheoblasts originate from the spiracular branches in tracheal metamere 2 to 9, near the junctions with the transverse connectives and from several scattered positions in tracheal metameres 1 and 2.

Identifier: FBbt:00005042
Synonyms: tracheal histoblast
Parent terms: is a imaginal tracheal precursor
Child terms with annotated genes: air sac imaginal tracheoblast (2)

Genes whose perturbation gives this phenotype (5):
- 2L0419: 2L0419<2L0419> (somatic clone) PMID:17603107
- sfl (sulfateless): sfl<9B4> PMID:16966419
- Sulf1 (Sulfated): Sulf1<UAS.cKa> PMID:16966419
- Hs2st (Heparan sulfate 2-O-sulfotransferase): Hs2st<d267> PMID:24133213
- Hs6st (Heparan sulfate 6-O-sulfotransferase): Hs6st<d770> PMID:16966419

Further genes annotated to more specific terms (2):
- btl (breathless)
- bnl (branchless)
